Gene set: akr1d1
Organism: Homo sapiens
Source: Harmonizome dataset GeneRIF Biological Term Annotations
Set type: biological term
Association: gene-biological term associations from literature-supported statements describing functions of genes
Measurement: association by literature curation
aldo-keto reductase family 1, member D1. The enzyme encoded by this gene is responsible for the catalysis of the 5-beta-reduction of bile acid intermediates and steroid hormones carrying a delta(4)-3-one structure. Deficiency of this enzyme may contribute to hepatic dysfunction. Three transcript variants encoding different isoforms have been found for this gene. Other variants may be present, but their full-length natures have not been determined yet. [provided by RefSeq, Jul 2010] (NCBI Entrez Gene Database, 6718)

Genes (4):
SKIC2, AKR1C4, AKR1D1, AKR1C1
